beta-alanine:pyruvate transaminase activity
Xenopus tropicalis, Gene Ontology annotations

Catalysis of the reaction: L-alanine + 3-oxopropanoate = beta-alanine + pyruvate.

Identifier: GO:0016223
Synonyms: beta-alanine-pyruvate aminotransferase activity
Parent terms: is a amino acid transaminase activity
Aspect: molecular function
Evidence codes: IEA electronic annotation

Genes annotated directly (1):
- agxt2 (alanine--glyoxylate aminotransferase 2): enables, IEA
